Organism: Homo sapiens
Source: miEAA, miRWalk GO mature

microRNAs (4):
hsa-miR-122-5p, hsa-miR-210-3p, hsa-miR-296-3p, hsa-miR-335-5p

microRNA set: GO0086006 voltage gated sodium channel activity involved in regulation of cardiac muscle cell action potential
